Corneal Epithelial Stem cell:Eye
Homo sapiens, Enrichr library CellMarker Augmented 2021

Set type: marker genes of a cell type
Resource: http://biocc.hrbmu.edu.cn/CellMarker/

Genes (98):
ABCA12, ADGRF4, ALDH3B2, ANXA8, ANXA8L1, CALML3, CALML5, CAPNS2, CDSN, CERS3, CLCA2, COL17A1, CRCT1, DSC3, DSG1, DSG3, DUOXA1, FAM25A, FAM25BP, FAT2, FGFBP1, FOXN1, GJB3, GJB4, GJB5,
GPR87, GRHL3, GSDMC, IGFL1, IL20RB, IL36RN, IVL, KLK5, KLK8, KLK9, KPRP, KRT13, KRT14, KRT15, KRT16, KRT16P3, KRT16P4, KRT16P5, KRT16P6, KRT17, KRT3, KRT4, KRT5, KRT6A, KRT6B,
KRT6C, KRT75, KRT78, KRT9, KRTDAP, LCE1C, LCE3D, LCE3E, LGALS7, LGALS7B, LIPK, LY6D, NECTIN4, PGLYRP3, PGLYRP4, PKP1, PLA2G4E, PNLIPRP3, RAET1L, RNASE7, RPTN, S100A14, S100A2, S100A7, SACK1C,
SBSN, SCEL, SERPINB12, SERPINB13, SERPINB3, SERPINB4, SERPINB5, SFN, SLURP1, SPRR1A, SPRR1B, SPRR2A, SPRR2D, SPRR2E, SPRR2G, SPRR3, SPRR4, SYT8, TNS4, TP63, TRIM29, WFDC5, ZNF750
